KEGG_MEDICUS_REFERENCE_REGULATION_OF_NEURITE_EXTENSION_NAV1_TRIO
Homo sapiens, MSigDB 2026.2.Hs, KEGG MEDICUS pathways

Pathway Definition from KEGG: (TUBA+TUBB) == MAPRE1 -> (NAV1+TRIO) -> RAC1 -> Actin. Regulation of neurite extension, NAV1-TRIO. Pathway ID: N01837. Pathway type: Reference. Pathway class: nt06541 Cytoskeleton in neurons.

Exact source: N01837

Members (23):
- TUBB3 (tubulin beta 3 class III)
- RAC1 (Rac family small GTPase 1)
- TUBA3D (tubulin alpha 3d)
- TUBB4B (tubulin beta 4B class IVb)
- TUBB2A (tubulin beta 2A class IIa)
- ACTB (actin beta)
- TUBA1A (tubulin alpha 1a)
- TUBA3E (tubulin alpha 3e)
- TUBB2B (tubulin beta 2B class IIb)
- TUBB8 (tubulin beta 8 class VIII)
- MAPRE1 (microtubule associated protein RP/EB family member 1)
- TUBA3C (tubulin alpha 3c)
- ACTG1 (actin gamma 1)
- TUBA1B (tubulin alpha 1b)
- TUBA4A (tubulin alpha 4a)
- TRIO (trio Rho guanine nucleotide exchange factor)
- TUBB6 (tubulin beta 6 class V)
- TUBA8 (tubulin alpha 8)
- NAV1 (neuron navigator 1)
- TUBA1C (tubulin alpha 1c)
- TUBB4A (tubulin beta 4A class IVa)
- TUBB1 (tubulin beta 1 class VI)
- TUBB (tubulin beta class I)
